Organism: Homo sapiens
Source: Harmonizome dataset HMDB Metabolites of Enzymes
Set type: metabolite
Association: protein-metabolite associations by manual literature curation
Measurement: association by literature curation

Genes (34):
- APOA1 (apolipoprotein A1)
- APOA4 (apolipoprotein A4)
- APOA5 (apolipoprotein A5)
- APOB (apolipoprotein B)
- APOC3 (apolipoprotein C3)
- APOE (apolipoprotein E)
- CD36 (CD36 molecule (CD36 blood group))
- CEL (carboxyl ester lipase)
- CES1 (carboxylesterase 1)
- CETP (cholesteryl ester transfer protein)
- CPT1A (carnitine palmitoyltransferase 1A)
- CPT1B (carnitine palmitoyltransferase 1B)
- CPT2 (carnitine palmitoyltransferase 2)
- DGAT1 (diacylglycerol O-acyltransferase 1)
- DGAT2 (diacylglycerol O-acyltransferase 2)
- LIPA (lipase A, lysosomal acid type)
- LIPC (lipase C, hepatic type)
- LIPE (lipase E, hormone sensitive type)
- LIPF (lipase F, gastric type)
- LIPG (lipase G, endothelial type)
- LPL (lipoprotein lipase)
- MGLL (monoglyceride lipase)
- MOGAT1 (monoacylglycerol O-acyltransferase 1)
- MOGAT2 (monoacylglycerol O-acyltransferase 2)
- MOGAT3 (monoacylglycerol O-acyltransferase 3)
- MTTP (microsomal triglyceride transfer protein)
- P4HB (prolyl 4-hydroxylase subunit beta)
- PLB1 (phospholipase B1)
- PNLIP (pancreatic lipase)
- PNLIPRP1 (pancreatic lipase related protein 1)
- PNLIPRP2 (pancreatic lipase related protein 2 (gene/pseudogene))
- PNPLA3 (patatin like domain 3, 1-acylglycerol-3-phosphate O-acyltransferase)
- PNPLA4 (patatin like domain 4, phospholipase and triacylglycerol lipase)
- SLC27A1 (solute carrier family 27 member 1)

Gene set: TG(22:2(13Z,16Z)/20:3n6/20:4(8Z,11Z,14Z,17Z))
Link: http://www.hmdb.ca/metabolites/HMDB54526
